response to peptide hormone (GO:0043434)
Danio rerio, FishEnrichr library GO Biological Process GeneRIF Predicted zscore

Set type: genes predicted for the term from their co-expression with genes already linked to it

Genes (43):
- asz1 (ankyrin repeat, SAM and basic leucine zipper domain containing 1)
- galr2b (galanin receptor 2b)
- avd (avidin)
- znf385c (zinc finger protein 385C)
- mespaa (mesoderm posterior aa)
- cxcr2 (C-X-C motif chemokine receptor 2)
- LOC100149700
- tcf21 (transcription factor 21)
- ndr2 (nodal-related 2)
- pgr (progesterone receptor)
- gdnfa (glial cell derived neurotrophic factor a)
- vegfd (vascular endothelial growth factor D)
- pth4 (parathyroid hormone 4)
- pth2 (parathyroid hormone 2)
- cyp11a1.2 (cytochrome P450 family 11 subfamily A member 1, tandem duplicate 2)
- arl6 (ARF like GTPase 6)
- piwil2 (piwi-like RNA-mediated gene silencing 2)
- nphs1 (NPHS1 adhesion molecule, nephrin)
- bmp15 (bone morphogenetic protein 15)
- gdf3 (growth differentiation factor 3)
- elavl2 (ELAV like RNA binding protein 2)
- pth1a (parathyroid hormone 1a)
- npas4l (neuronal PAS domain protein 4 like)
- crispld2 (cysteine rich secretory protein LCCL domain containing 2)
- med10 (mediator complex subunit 10)
- ppp3ca (protein phosphatase 3, catalytic subunit, alpha isozyme)
- fosab (Fos proto-oncogene, AP-1 transcription factor subunit b)
- musk (muscle, skeletal, receptor tyrosine kinase)
- pyroxd1 (pyridine nucleotide-disulphide oxidoreductase domain 1)
- mboat4 (membrane bound O-acyltransferase domain containing 4)
- cnot8 (CCR4-NOT transcription complex, subunit 8)
- kiss2 (kisspeptin 2)
- prok2 (prokineticin 2)
- aicda (activation induced cytidine deaminase)
- jdp2b (Jun dimerization protein 2b)
- dzip1l (DAZ interacting zinc finger protein 1 like)
- zar1 (zygote arrest 1)
- caprin2 (caprin family member 2)
- avpr1ab (arginine vasopressin receptor 1Ab)
- dnaaf11 (dynein axonemal assembly factor 11)
- egfra (epidermal growth factor receptor a (erythroblastic leukemia viral (v-erb-b) oncogene homolog, avian))
- ifng1r (interferon gamma related)
- fdx1b (ferredoxin 1b)
